Organism: Mus musculus
Source: miEAA, miRWalk GO mature

microRNAs (5):
- mmu-miR-758-3p
- mmu-miR-7b-5p
- mmu-miR-24-3p
- mmu-miR-362-5p
- mmu-miR-15a-5p

microRNA set: GO0006487 protein n linked glycosylation
